Organism: Danio rerio
Source: FishEnrichr library GO Molecular Function 2018
Set type: genes annotated to a Gene Ontology molecular function

Genes (14):
- aoc1 (amine oxidase copper containing 1)
- aoc2 (amine oxidase copper containing 2)
- loxa (lysyl oxidase a)
- loxl1 (lysyl oxidase like 1)
- loxl2a (lysyl oxidase like 2a)
- loxl2b (lysyl oxidase like 2b)
- loxl3a (lysyl oxidase like 3a)
- loxl3b (lysyl oxidase like 3b)
- loxl4 (lysyl oxidase like 4)
- loxl5a (lysyl oxidase-like 5a)
- loxl5b (lysyl oxidase-like 5b)
- maoa (monoamine oxidase a)
- pnpo (pyridoxamine 5'-phosphate oxidase)
- si:dkey-40g16

Gene list: oxidoreductase activity, acting on the CH-NH2 group of donors, oxygen as acceptor (GO:0016641)
